tricarboxylic acid cycle
Macaca mulatta, Gene Ontology annotations

A nearly universal metabolic pathway in which the acetyl group of acetyl coenzyme A is effectively oxidized to two CO2 and four pairs of electrons are transferred to coenzymes. The acetyl group combines with oxaloacetate to form citrate, which undergoes successive transformations to isocitrate, 2-oxoglutarate, succinyl-CoA, succinate, fumarate, malate, and oxaloacetate again, thus completing the cycle. In eukaryotes the tricarboxylic acid is confined to the mitochondria. See also glyoxylate cycle.

Identifier: GO:0006099
Synonyms: citric acid cycle; Krebs cycle; oxidative TCA cycle; TCA cycle
Parent terms: is a primary metabolic process; part of aerobic respiration
Child terms with annotated genes: 2-oxoglutarate decarboxylation to succinyl-CoA (3)
Aspect: biological process
Evidence codes: IBA biological aspect of ancestor; IEA electronic annotation

Genes annotated directly (2):
- SUCLA2 (succinate-CoA ligase ADP-forming subunit beta): involved in, IBA; IEA
- SDHD (succinate dehydrogenase complex subunit D): involved in, IBA; IEA

Genes annotated directly: involved in, IEA; IBA (10):
SUCLG2, MDH2, FH, CS, IDH3B, IDH3A, SUCLG1, ACO2, IDH3G, DLST

Genes annotated directly: involved in, IEA (9):
A0A5F8AHJ1 DLD L2HGDH LOC701966 LOC702309 OGDH SDHA SDHB SDHC

Genes annotated directly: involved in, IBA (5):
SDHAF2, IDH2, LOC711326, OGDHL, IDH1
